proteasome core complex import into nucleus
Saccharomyces cerevisiae S288C, Gene Ontology annotations

The directed movement of the proteasome core complex (AKA core particle (CP)) from the cytoplasm into the nucleus.

Identifier: GO:1990236
Parent terms: is a import into nucleus
Aspect: biological process
Evidence codes: IMP mutant phenotype

Genes annotated directly (1):
- BLM10 (proteasome activator BLM10): involved in, IMP PMID:23982732
